dUTP diphosphatase activity (GO:0004170)
Mus musculus, miEAA, GO Annotations indirect mature

microRNAs (1):
mmu-miR-3470a
